Organism: Escherichia coli K-12
Source: Gene Ontology annotations
Aspect: biological process
Evidence codes: IDA direct assay; IEA electronic annotation

Genes annotated directly (2):
- ffh (signal recognition particle protein component): involved in, IEA
- ftsY (signal recognition particle receptor): involved in, IDA PMID:8107852; IEA

Further genes annotated to more specific terms (3):
secE secG secY

GO term: SRP-dependent cotranslational protein targeting to membrane
The targeting of proteins to a membrane that occurs during translation and is dependent upon two key components, the signal-recognition particle (SRP) and the SRP receptor. SRP is a cytosolic particle that transiently binds to the endoplasmic reticulum (ER) signal sequence in a nascent protein, to the large ribosomal unit, and to the SRP receptor in the ER membrane.
Identifier: GO:0006614
Synonyms: SRP-dependent cotranslational membrane targeting; SRP-dependent cotranslational protein-membrane targeting
Parent terms: is a cotranslational protein targeting to membrane; is a protein targeting to ER
Child terms with annotated genes: SRP-dependent cotranslational protein targeting to membrane, translocation (3)
